# Betaxolol

Organism: Homo sapiens
Source: Harmonizome dataset CTD Gene-Chemical Interactions
Set type: chemical
Association: gene-chemical associations by manual literature curation
Measurement: association by literature curation

A propanolamine that is 3-aminopropane-1,2-diol in which the hydrogen of the primary hydoxy is substituted by a 4-[2-(cyclopropylmethoxy)ethyl]phenyl group and one of the hydrogens attached to the amino group is substituted by isopropyl. It is a selective beta1-receptor blocker and is used in the treatment of glaucoma as well as hypertension, arrhythmias, and coronary heart disease. It is also used to reduce non-fatal cardiac events in patients with heart failure. (Chemical Entities of Biological Interest Ontology, CHEBI_3082)

Genes (4):
ADRB1, ADRB2, NPPA, CREB1

Link: http://ctdbase.org/detail.go?type=chem&acc=D015784
